# transmembrane receptor protein tyrosine kinase activity (GO:0004714)

Organism: Caenorhabditis elegans
Source: WormEnrichr library Coexpression Predicted GO Molecular Function 2018
Set type: genes predicted for the term from their co-expression with genes already linked to it

Genes (100):
aat-5, abts-3, ace-2, aex-3, atgp-1, avr-15, bar-1, best-14, camt-1, cca-1, ccch-1, che-3, clip-1, dep-1, dlk-1, dnbp-1, egl-15, egl-19, egl-44, eps-8, exc-7, F21D12.3, F22E12.1, F43B10.1, F54D1.6,
fut-8, gap-1, gbb-1, gid-2, gpa-17, gpcp-1, hda-4, hif-1, inx-1, inx-10, inx-5, inx-6, ipp-5, kcc-2, kgb-1, kin-2, kin-29, kin-36, klp-3, klp-4, kvs-5, lat-2, let-756, lin-14, lin-18,
mca-2, mct-4, mef-2, mgl-2, mlk-1, mrp-1, nep-2, nhl-1, nhr-3, nkb-3, pde-4, pdfr-1, pef-1, pgp-10, pitp-1, plc-1, R07E3.1, rpm-1, saeg-1, sem-4, slo-1, slo-2, sma-10, sma-9, soc-2,
tat-2, tax-6, tom-1, tpa-1, tps-1, trak-1, twk-8, unc-103, unc-13, unc-14, unc-36, unc-43, unc-49, unc-53, unc-68, unc-73, unc-80, unc-82, unc-89, unc-9, unc-96, vab-10, vha-5, vhp-1, ZC190.4
